Gene set: vitelline membrane
Organism: Drosophila melanogaster
Source: FlyEnrichr library Anatomy GeneRIF Predicted zscore
Set type: genes predicted for the term from their co-expression with genes already linked to it

Genes (17):
- BigH1 (Histone H1 variant BigH1)
- chif (chiffon)
- Cp36 (Chorion protein 36)
- CycA (Cyclin A)
- dec (defective chorion)
- Duox (Dual oxidase)
- fs(1)M3 (female sterile (1) M3)
- fs(1)N (female sterile (1) Nasrat)
- G9a (G9a)
- ovo (ovo)
- Ptp69D (Protein tyrosine phosphatase 69D)
- Rab23 (Rab23)
- sdk (sidekick)
- shg (shotgun)
- smg (smaug)
- vas (vasa)
- Vm26Ab (Vitelline membrane 26Ab)
